metaphase/anaphase transition of cell cycle
Canis lupus familiaris, Gene Ontology annotations

The cell cycle process in which a cell progresses from metaphase to anaphase as part of the cell cycle.

Identifier: GO:0044784
Parent terms: is a regulation of sister chromatid segregation; is a cell cycle phase transition
Child terms with annotated genes: metaphase/anaphase transition of mitotic cell cycle (4); metaphase/anaphase transition of meiotic cell cycle (1)
Aspect: biological process
Evidence codes: IEA electronic annotation

Genes annotated directly (1):
- CDC20 (cell division cycle 20): involved in, IEA

Further genes annotated to more specific terms (4):
A0A8I3NFQ4, ANAPC1, ANAPC2, CDC27
